microRNA set: positive regulation of mitochondrial DNA replication (GO:0090297)
Species: Homo sapiens
Database: miEAA, GO Annotations indirect mature

microRNAs (1):
hsa-miR-26b-5p
